# PMC9886283-Table1.XLSX-target Module Dn symbol-Unnamed 10

Organism: Homo sapiens
Source: Enrichr library Rummagene signatures
Set type: gene sets mined from supplementary tables of open-access papers
Resource: https://rummagene.com/

Labelled down (1911):
RFX2 ME1 PFKFB2 GNG12 IRF2 TNNI3 SRI RTN3 LILRA3 SQSTM1 VASH1 SMARCC1 PPIE NELL2 MCM6 HAGH TNS1 UBE2L5 ZNF106 FGR UFM1 GLB1 OVOL1 XBP1 RNF31
GBP1 FIS1 CSE1L ZNF324B CCND1 CAB39 SKP1 STUB1 FLCN FABP5P3 AMIGO2 SNRPE ETNPPL AKR7A2 CSF1R CA4 MAPK9 CDKN3 CKAP2 NPLOC4 AKT1 CEBPB MOB3B EHMT1 GGNBP2
ACTR1B NR4A1 ETNK1 MAK DCBLD2 TIMP2 SLC17A9 ACOT11 GSTZ1 NTF3 TIPIN ARAP2 CD53 ING3 ZNF506 SOX12 WDR12 MITF RNF208 IMPA2 PRMT5 SMARCA4 RPA3 CDH9 RPS8
SRPK1 PPP2R5E ZNF722 PSMD9 CCNB2 WDR3 BNIP3L CDIP1 ABCC3 TBL1XR1 TCERG1 HSPA8 ZNF486 PCMT1 SAR1B FBXO34 RPS27L TUBB3 DDX39A HPR RNF25 YME1L1 TMEM87A COG4 NCBP2
PTPN14 MEOX2 FAM20B UBE3C SC5D PRMT1 RAB14 SGSM3 HOOK2 LRRC59 RBM34 RHBDL1 GRB7 HPS1 APLNR PCCB FASTK SPRED2 ABCA2 TBL1Y STXBP1 CSNK1A1 TIMM17A CCT4 CDKN1B
MKLN1 ATP1B3 PGAM4 WDR70 MAN1A1 PSME1 CDK5R1 ANP32B VPS54 TIMM23B HADH AVEN PILRB SLC2A9 B3GAT3 CLSTN1 POLR2G UBE2S GFUS ZNF708 PRPS2 ACTN3 ATMIN MAPKAPK2 TST
SIRT4 PTTG1 EZH2 TFG HSD11B2 SRP54 NGFR GSTP1 GANAB COL5A3 KTN1 GNAZ PXMP2 CASP5 AKR1C4 NIPSNAP1 KXD1 PCDHB12 PRSS23 PTPRU TIMM9 KIAA0930 DDX23 BAZ2A ITGB5
POGLUT1 KREMEN2 ADAMTS8 SLC49A3 TOMM70 PITX2 TEDC2 POLR2I XCL1 MYO1E MICU1 MCMBP P4HA2 ACADL TTYH1 TM9SF2 DCTD ELAC2 RIPOR1 SPTBN1 PPP1R37 UCHL1 LRP10 CYP27A1 CFAP410
BNIP2 MAPK7 KATNIP HDAC9 FBL TMEM134 SPON2 CYCS GREB1 PSMD13 ATR COMMD8 ZNF574 ERBB4 EFCAB14 LEPROTL1 SURF1 CCS ZNF395 MAP1LC3B KDM5A TGFB3 SMC6 HEATR1 ATP6V1C1
PPP4R2 COL8A2 PGPEP1 CUEDC2 ICA1 PPP1R2P1 POLH CDA CLTB DAGLA USP14 MT1X PEX5 NLGN1 STAU2 COPB2 GAB4 ATP5F1EP2 GRB2 CEP152 CD151 GET1 TREM2 CDK2 ADAMTSL4
PAF1 COQ3 BECN1 ICMT LAMB2 RPRD1A DCTN2 SCP2 ITGB1BP1 GABPB1 PLSCR1 ARL2BP LRRC1 POLR3D NGRN KAT6A MPZL1 MAP3K1 BNIP1 ZNF268 DCAF10 LAMP3 IPO13 MAP3K4 NF2
STK25 AKAP7 MVP PDCD11 JADE1 SNURF PGM1 CTLA4 IFT140 RASGRP1 AGPS TCIRG1 H1-3 BFSP1 ZNF274 NPEPL1 USP11 ZNF451 CCDC85B UBR7 PRKAR1B CDC20 YBX3 MAP3K13 GTPBP8
RAD23A PNKP RELA SYNC KCNK3 KLHL24 UCN UBA2 LPIN1 RPS4X GNPDA1 CYLD SHFL CTF1 CDK19 DDHD2 COX16 RPN1 MT2A IDH3B TEAD3 HNRNPA1 CHAC1 ADAP2 PRSS12
LILRB1 CD1D HUWE1 UQCR10 ZCCHC8 EIF4G1 CRMP1 RRAGA APBB1 ARNT2 RNF123 ZBTB6 PPP1R9A TRAPPC6A ABR LIG1 GPRIN2 PYCR1 LSM4 ZFP36L1 FMOD AKIRIN1 HRK FOLR3 AKR1C2
TOR3A TBCB PPP1R2B GCAT SPTLC1 NSL1 TMEM97 CUL4A EPHB6 SNRPD1 FBXL2 RNF24 PGRMC1 DCAF8 GTF2A2 IL10RB ANKFY1 PLA2G15 CIAPIN1 IMPDH1 GPD1 FKBP2 RBFOX1 DCTN1 NHLRC2
NCSTN TP53BP2 NRP1 SCARB1 CD86 AEN CCNJL SLC37A4 MLEC WIPF2 CEMIP2 JMJD1C TSEN2 SPTLC2 LYPLA1 ITPRID2 TBL1X CTC1 ATP6V1A TYMS SACM1L MELK DHRS1 WSCD1 BASP1
HSP90AA4P CFAP69 KDELR2 TPM1 BCL9 DNA2 CBX3 PNPLA6 MRPL19 KCTD20 LILRB5 EHD3 B4GAT1 CAMSAP2 CPSF1 SYPL1 TELO2 GMPPA TMEM14EP TBC1D16 FNBP1L SURF2 ADM2 RFC2 CKS1B
DBF4 CD320 GOLT1B ICAM5 TROAP MAPK1IP1L DENND2A BANF1 BYSL PIP4K2B TUBG2 DEPTOR NAA11 TAC3 PPOX MYO6 LSM3 COX6A1 ZNF235 HDAC5 SPINT1 CFB STAMBP NUP85 MAST2
CIB1 RTN1 HACD3 ENPP4 DIDO1 FASTKD3 PROM1 ESPL1 AJAP1 PIK3IP1 RTN2 IDH1 FLOT2 HSPA12A SCARF1 MACF1 MTHFD1 FBXL5 ASCC3 AHDC1 VKORC1 AGFG2 RBMX LPGAT1 NR4A2
RAE1 ARF1 CIC MYBPH EEF1D G3BP1 PARVA RAD21 FPR3 STIP1 ZKSCAN8 ORC5 BPHL ACE SCAMP2 SPATA6 THAP11 EFCC1 STYK1 GGA1 NDUFAF3 UNC13A NPC2 TOMM34 RPS14
POLE3 CAD ATP1A2 TEKT2 REPIN1 CYP4B1 PLPPR4 ARSB P4HTM GCC1 NMT1 FRMPD1 COX8A GPR153 ACOT9 CACTIN MAGED1 TOR1A ADGRL2 HDAC11 MYCBP DCK SLC35E2B CAPN11 PLEKHA5
SLAMF8 AP5Z1 EXT1 ART4 TMEM151B PSKH1 ZNF90 GINS1 PCOLCE2 DUSP11 ZNF219 NIT1 ANXA7 CPSF7 PER3 ENO1 RMDN3 TSPAN6 H2BC13 GCK ANXA4 RHEB ROBO1 ATP5F1E BCL7C
HAUS4 PDK3 RPGRIP1L PLA2G4A PSMG1 USP1 BTBD2 DFFA SLC7A5 PIK3CA GRTP1 PSIP1 PRKG1 ZDHHC24 EIF5 RFC4 ARHGAP44 PIP5K1C RHBDD3 TMEM223 COL4A5 ALAS1 POMP DHRS7 PHB2
IFRD2 ACO2 WDHD1 HMG20B CASP4 TLE1 TMEM158 HSDL2 RNF128 SRD5A1 TNIP2 POU3F3 COG2 FOLR2 IQGAP2 PRSS3P2 DUOX1 LAIR2 POLB LPAR6 SYNRG ZER1 RAB11FIP2 UBE3B YTHDC2
AGBL2 BCL7B NET1 MBNL2 ZFR2 COPS3 TFAM SNX13 TACC3 H3-3A S100A13 ERO1A PSME2 NCOA4 KEAP1 IGSF3 VEGFA REX1BD CDC25B ALOX12 MRPL12 TMEM14DP ITGB1BP2 SCCPDH B4GALT1
FKBP1A LDHB RPL34 GOLGB1 CEP131 SNIP1 TLE5 EMCN SLC19A2 ZNF732 TNFSF12-TNFSF13 YIF1A FBXO3 GCH1 TAF1C ZC3H11A ROBO3 FBXL7 CCNB1 RFTN1 FOSL1 FOXD2 SPG21 HPGDS NCAPG
DPM1 GNA14 PDXK FBXO21 TSKU PBX3 UGDH VILL CENPM ZWINT SKP2 EHD2 LIN37 CABP1 OPTN APPBP2 SKIC8 LYRM1 SDHB FBXO7 HSPH1 B4GALT5 NDC80 CTSD PAK4
SCAF8 DLGAP5 LRP1 QRICH1 HARS2 HSPA4L CCT8 N4BP3 KITLG PLCH2 USP7 ATG5 CTSL PNP TWF2 LILRA2 DNAJA3 PTX3 DNM1L FFAR3 TNFRSF17 ADAM10 TTLL3 CYP11A1 DNAJB4
DNMT3A JRKL SMC2 CPA4 KCNA1 B3GALT4 NPM1 TMEM50A PTPRF GJA5 COPS7A PRCP EFNB3 RAB1B PPP1R7 AKR7A3 PCTP CACNA1C SLC6A8 PTTG2 UBP1 EIF4EBP1 RPL32 FDFT1 RAD52
JADE2 PLEKHM1 YARS2 STK4 NIPBL THOC5 HPSE2 SERPINB9 PODXL2 MYL6B C1QBP IPO5 CNN2 ADH5 UVRAG TMEM11 GAB2 HTATSF1 NOTCH4 FOXN3 RXYLT1 POMT1 CEBPZ LRP6 H3-5
SERTAD3 RUVBL1 DCAF1 ARMH3 SLC9A2 SCN4A H2BC11 CCDC51 CRK CRTC1 NEK3 NBR1 PSRC1 GTPBP4 PMAIP1 CLIC4 RPIA SLC20A1 PPIL2 CHERP PHGDH AGPAT4 PFN1 PRSS16 CCNH
HYAL3 TXLNA PPAT GIMAP6 HAPLN2 EYA3 SUPT16H SRF ZNF768 CAP1 ASF1B KMT5B SLC26A4 KLHL36 LAMC1 NT5DC2 ETFB BMX MEX3C SLC25A4 PRKAG1 PAFAH2 NUCB2 SETDB1 FAM174B
RPS2 GAS7 JPT1 HPGD RRM1 PPP2R5A PLIN2 COX7C NUDCD3 CDK7 CASP3 GPX1 CDK1 FOXM1 RBM25 NUP62 BMP5 RAB31 ZMYM1 KAT2B RHOT2 VOPP1 SV2A ZNF184 ZNF728
SLC27A5 ADAM9 ORMDL2 MAPRE3 ECH1 ZFP36L2 YKT6 LAIR1 LMAN1 CTSK TUBB6 MICALL1 TAF5L METTL5 ARAP1 AKAP3 ETV1 POMT2 AAMDC VDAC1 GFPT1 NUP133 OXSR1 DECR2 PLEKHA2
ZNF324 TSNAX TSC1 RELN COMMD9 CUX2 APTX UTP18 AURKA RNASEH2A PSMD4 CNNM2 RHBDF1 KLF11 S100A6 S100A8 PTPRC ZNRD2 PAFAH1B1 ACHE PRKAB2 NOSIP HYOU1 PRELP APOBEC3D
PIN1 KIF15 CDS2 CLTC ATOSB YIPF5 TDP1 DMPK ACTB HAT1 HIF1A TKT JARID2 MSL2 ARMCX4 DPYSL3 LDLR KDM6A NFE2L2 EMC7 KIDINS220 ACAA2 TUT4 VGLL4 ATP1B1
BBIP1 PSMC3IP ROGDI SPRY1 TRAPPC3 ITPR1 PTDSS1 DERA RPL11 WDTC1 COMMD4 AKR1C3 COPZ1 NMNAT2 UBE2I MAN2B1 CIAO3 NCF2 LRRC32 MAPK8IP2 FAT1 PTPN1 DIPK1A PAX8 RTCA
TRIP13 MAP4K3 FAM193B GRSF1 CCT5 APBB3 ARHGEF28 SNX3 HMGXB3 MACROD1 PARP1 SLC11A2 NDUFS3 LDOC1 PRRG2 MFHAS1 MMP24 IFNAR1 RMI1 RECQL TUFM PEBP1 FCMR CHEK2 EDN1
KCNH6 FOXO3 TRIM14 TXN TPI1 PIN4 DNAJB1 IL18RAP TOP2B ZNF688 SEC23B HSPA4 NME7 CD300A ATP1A3 HNRNPA1L3 IFT46 CD27 LRPAP1 ZNF212 PARP2 SKAP1 DENND6B SQLE NMI
RCBTB2 FASN WRAP53 INPP1 TRAF3 ME2 FAM110B MAGOH PLEKHH3 YTHDF2 PSMD2 RPS6KA1 KHDC4 SLC22A17 CYP26B1 KLF8 EED SUPV3L1 LGALS4 MFAP2 PLK3 CASK TINAGL1 RIPK2 GTSE1
ST7 EFCAB11 CD9 EXOSC5 GALE SF3B3 TJP1 CRABP1 CDK4 COPE NDOR1 NDUFB5 FEN1 A2M IGF1R FPR2 PPIP5K1 FECH H2BC5 ZNF117 AMPD3 CSDE1 CCNB1IP1 REV3L TOR4A
CHPF RPL36AL SLC4A1AP WDR4 PACC1 EIF2S2 WFS1 MAP1LC3B2 NOL9 LSM5 TMED10 ATF4 SMG1 CAT MAP2K2 HP NAA16 ATXN2 CHKB RRP1B SPR AQP7P3 PTPRR GGA3 RHOA
HMGCS1 EPS15L1 SEC61A1 GABRA4 DGCR8 SMUG1 RNF44 HEXA CENPU SLC35E2A RBM14 MCF2 UBE2C AP3D1 TMEM160 TMSB10 UBE2A KLF2 AKAP17BP HSD17B10 CCL8 NCBP2L ITPKB TSPAN3 SPI1
PSMB8 SASH3 IFI44 HOMER3 VPS28 ECM2 BUB1 SPDL1 PTAFR UBAC1 TOB2 KLF3 MYL9 MUL1 UTP14C ORC3 EPHA1 TCN2 SLC7A8 CHIC2 PCSK1N BMAL1 PRUNE2 APOBEC3G IFT22
SLC2A1 ZNF490 PTPN22 EHBP1L1 PEA15 ABI3BP NVL RBX1 CCNF PIK3C2B VPS16 AKR7L TMEM121 SEC14L1 ZC2HC1C C2CD5 FPGS DIP2A SLIRP SUZ12 APOBEC3B KCNC4 ANP32E RAB8A UTP14A
ARF6 MED27 SLC28A3 SMARCE1 SNRPN MYBL2 PCBD1 CNDP2 POT1 NSA2 PCYT1A ATAD5 RASA1 MAST3 ILK CCR1 TRIM62 RFX5 TIMELESS MTERF1 FLT3LG ALDOB SMC4 RPL14 TNFRSF25
ACOT8 MBNL1 PLEKHO1 EOGT ANKRD27 R3HCC1 CTNNAL1 IGF2BP2 DDX47 ACTR8 TIMM23 ZMIZ1 MSMO1 NF1 CDT1 TATDN2 TBC1D4 ZDHHC6 MRPS7 RNPS1 IDH2 TRIM33 BLCAP BRAP TMC5
DPEP1 LRRK1 SPCS1 TMEM109 PPP4C CYTH4 MYO5A RNFT2 RPS6 PKM XPOT UMPS AQP7B CDH16 ELMO1 ULK1 QDPR GTPBP2 CPE DZIP3 ATP6V0B CORO1A NME6 LY6G6C DYNC1I2
NUSAP1 MCTS1 UPF3B THYN1 MRPL33 WBP4 KANK2 C1QL1 CBL PNO1 MTERF3 BSDC1 PSMD14 FABP5 MED24 CLOCK ECPAS BCL7A HSPB1 ZNF735 DNAAF11 MAT2B EPS8 SERPINH1 CACNA2D1
DDX43 DRC9 PGF PAX6 VRK1 PPP2R2A OMD ADI1 ZMPSTE24 TOP2A RAMP2 ZNF679 TLCD3A RAD1 GLOD4 XCL2 SLC7A1 RASIP1 ALPK1 EIF1 LAMP1 SUV39H1 MTA1 NRIP2 APEX2
MFAP3 USP39 RAP1GDS1 WIPI1 PRSS2 P2RX7 LILRA6 EPB41L2 FBXO41 CIZ1 SNW1 SYNPO INHBB MTMR2 BAG6 KIF20A GPR161 TTC23 SCO2 ZNF726 HSBP1 GLI3 SUGCT TESK1 CEP72
TAPBPL TRPC1 UBQLN2 TLK2 JCAD UBE2L3 DHX15 HSD17B14 GAA MSL1 NCOA3 CEP76 ROCK1 MYRIP SARAF CX3CL1 DAG1 HPRT1 ARHGEF4 LEMD3 KDM2A ZNF821 RAN N4BP2L2 ZFP36
SEC31B RFNG RAB5IF SMNDC1 AQR SNX7 YY1 ERBB2 SLC8A1 ZNF484 GRN OGG1 TM9SF3 DDX10 ARPP19 DPYSL2 MNS1 TBX6 PIEZO2 ATP5MF ERCC2 CARF SPATA20 MED25 MRPS2
PROCR MGAT2 ATF3 GNAL TMEM243 APOBEC3H ICE1 CSNK1G1 SLC25A36 XPO1 RAB8B POLR1C ANKRD26 CANT1 SYF2 SOX4 RPL10A ETS1 FBP1 TRIM3 ASPM CCT6A RPS27A PIERCE1 NPTX2
ATP2B3 BLTP2 HNRNPH1 IL10RA ZNF718 ELP1 CPNE3 RPL35A ATP2B2 BIRC5 RAD51AP1 TNFRSF21 RALA MST1L DONSON RAI14 CALU PLCL1 BMI1 TSFM PFN2 HSP90AA1 CDH2 JMJD6 WDR82
TTK KIAA0040 EXOSC2 GDI1 PYGL BLVRA EIF4A1 BAD NAP1L4 SUPT3H USP48 RGS17 METTL13 HSP90B2P DCTN5 TCP11L1 HDAC2 ATP6V1D PATZ1 TMEM14B SLC14A2 GALNT3 COMMD3-BMI1 DTX3 CCDC28A
BAG3 DLG4 AFG3L2 UQCRC1 GJA1 YPEL5 SYNGR1 DPM3 CNPY3 MAK16 HOXC13 ACLY FKBP4 DYNLT3 TENT4A CENPF KIFBP NUP93 RGCC RPL36A DNM1 MYO10 CMC2 HERC3 CHAF1B
IL36R TDG TNFRSF11A RBM5 ADAM22 GOLGA1 ADD1 BRCC3 NAIP GRK6 SLC14A1 EEF1A2 MTO1 EPB41L5 COG7 PTTG3P ZMYM3 SOS2 RNMT OSBPL10 PTPRK POLR1D BDH2 JAM3 RALGPS1
GTF3C5 AP1G2 TIMM17B BLVRB NR2F6 GBP2 ECD NAALAD2 TNFSF12 FARP1 TRAK2 MIF GCN1 BLMH SNED1 CDC25A LRFN3 ADO LGALS1 PPP1R2 PDE6B ARPC1B ELOVL6 AKR1C1 AQP5
PLOD3 TBC1D8B CMA1 MRPL17 FOXJ3 ALDH9A1 PLEKHF1 BUB3 S100A3 RRAGD JAG1 TMCO1 PSMD1 NCAN PDHX ACKR3 ZC3H11B PLCG1 TXNRD1 ACSL3 PIK3R4 PMEPA1 BICRA SMARCD2 DSG2
CCDC28B SLC8B1 ZNF239 IDUA MPG EPS15 ASS1 ZBTB43 TMBIM6 PXN PLXNA3 DHRS3 MAD2L1 TPRKB PLP2 CRYM IARS2 ZNF354A ENTREP2 TMEM14C GPR37 LAP3 HNRNPA1L2 PLXNB2 CCNI
GBX2 SLC66A2 PGAM1 TOLLIP ACADVL UBE2G1 MRPS16 TGFBI HSPD1 COLEC12 MIPEP SOD2 ERG28 PPP1R1A RBM6 HK1 PELI2 CTNND1 KLRD1 SNRPD2 PLK1 MCPH1 KLHDC10 CSRP1 REEP5
HYAL1 LRIG2 NOP56 APP TRIM29 FEZ1 CTSV ANO2 CYB5R3 CACNB1 MCCC2 FIBP ZNF292 ZNF716 PCDHB11 FOXO4 AKAP17A POLR2L TRIB1 PGBD5 DHX40 DNMT1 AQP7 ERN1 TUBA1A
TNIP1 SAMD14 PRPF3 SLC25A13 FAF1 PSMB4 NAAA KLHDC8A SLC1A5 MAP2K7 SLC68A1 STX4 DUS1L CSRP2 REST UNKL NEK1 NFYC RNF4 FLT1 CD40 PSMD3 S100A10 PPFIA4 PMM2
LCOR DHX34 SEC61G SNX10 NRIP1 NUCKS1 GPR22 PACS2 RASA4 MBTPS1 SDAD1 DCX CRYZ NNT NCAPD2 LILRA4 DYNC2H1 MPC2 DDO PWP1 NLE1 RAB4A GPR42 ATN1 GRK2
SP4 ECHDC1 LINS1 PCNA NOP16 CDCA8 ADM ANXA1 WASHC5 TXNL4A MCC TSPAN4 RBM14-RBM4 ZNF423 RASA4B DOP1A RB1 KRT23 ITGB1 IP6K1 PFKL APIP OGFOD2 PLEKHB2 VPS13B
NDUFA6 ARHGAP1 ZBTB10 BBS9 DNAJB5 VAT1 TGM2 DNAJA2 LDB3 EEF1E1 KDM3A CLIC1 SPTAN1 CA5B ARL6IP4 TXN2 EXOC7 CYTH2 SLC35B1 PTPN12 NPDC1 ABCF1 IER5 LAX1 DEPDC5
MYO15B SPSB3 UFC1 PRMT7 OSBPL3 NUP88 MCM3AP PPP2R3C PUF60 PRKACA NPRL3 PLEC DCUN1D4 ZCCHC4 ELAVL1 GTF2E2 ST3GAL6 SPDEF PGGT1B TADA3 TXLNG KMT2B GPX2 VAPB ARMCX3
NUP205 GDF15 KDM4C USP49 ADCY2 LDB2 H2AX FKBP1C KLK1 TBP PRPF4 DKK3 POLR2K DNAJC28 TOB1 CIRBP ATF6 NFIL3 RENBP SGK1 SP3 WWC1 ZNF595 NR4A3 FBXW7
PSMB3 ALG12 ANGPTL2 DCPS S100A5 LILRB2 EPRS1 SCAND1 ENTREP3 ITGAE CLEC7A KAT7 CENPN USP46 GNAS MTHFS BAHD1 BRD3OS EHBP1 USP22 GNAI2 FTL DDAH1 TERF2IP PRSS3
CRYZL1 PCDH12 PFAS ADAMDEC1 MTIF2 SPEG EDEM3 LBR IL21R ASNSD1 VAV2 UBE2O PRSS1 BBS4 INTS5 IGF2R CDKN2A HIRIP3 SPRY2 FN1 SNX6 GLRX PPFIBP1 BNIP3 UROS
CTR9 AMT GLS2 EFNA3 DOK2 GBP3 ID1 CAMK1 TSPAN1 ZNF174 CCNA2 INPP5A COASY RALGAPA1 CRTAP ATF5 PRKCG RNF2 RAB1C MEGF6 FOXA2 LDB1 THOC7 NENF IBTK
PLD2 PUS1 SEC23A DPH2 ARHGAP35 ENOPH1 WBP2 RPA1 NKTR UNC5C LILRA1 NXF1 RERE DLD FBXO38 RINT1 STMN1 SLC25A15 CAPN2 MAP2K3 PAFAH1B3 MKNK1 TCEA2 APOBEC3F C3
MTHFD2 EXOC1 ALG3 CCNL2 NT5DC3 MIER2 PAPSS2 APPL1 CEP162 MOB1A RABAC1 ALDOA PRIM1 SUPT20H OXA1L TARS1 IFT81 ABCF3 TXNDC9 ATP13A2 TFAP2A EDEM1 ECM1 JTB RTRAF
SRPK3 MAZ ADAMTS6 CTBP2 RWDD1 TRIB3 POP5 TRIAP1 CCDC93 SDC1 WASHC4 ACBD3 CENPA CETN3 CDC42 SLC38A2 CAMKV CD44 FLRT2 AARS1 MEIS2 TSPAN15 MCM3 MST1 POLR1E
WNT6 DENND1B CTSS TRIM23 LATS1 CASC3 SLC38A10 CSK RTF2 WDR1 CCDC86 PEG10 FKBP3 NOLC1 DHCR24 HSP90B1 TRAF5 GRWD1 SLC2A6 COX6B1 BGN ARFIP2 CIRSR POP4 ACVR1
INA KPNA3 CCP110 E2F4 MRPL42 SHB HSPA14 DESI2 SLC35F2 WT1 UAP1

Study: PMC9886283
